Compounds and their targets, DGIdb
Organism: Homo sapiens

DRL-17822: CETP (inhibitor; GuideToPharmacology, TTD)
IPTACOPAN: CFB (inhibitor; ChEMBL, GuideToPharmacology)
COMPOUND 51 [PMID: 19743866]: CFB (inhibitor; GuideToPharmacology)
LAMPALIZUMAB: CFD (antibody, inhibitor; ChEMBL, GuideToPharmacology, TTD)
DANICOPAN: CFD (inhibitor; ChEMBL, GuideToPharmacology, TTD)
EXAMPLE 373 [WO2012093101]: CFD (inhibitor; GuideToPharmacology)
COMPOUND 2 [PMID: 28621538]: CFD (inhibitor; GuideToPharmacology)
MENINGOCOCCAL GROUP B VACCINE: CFH (TTD)
TT-30: CFH (TTD); CR2 (TTD)
elexacaftor / tezacaftor / ivacaftor: CFTR (PharmGKB)
latonduine a: CFTR (PharmGKB)
ivacaftor / tezacaftor: CFTR (PharmGKB)
corr-4a: CFTR (PharmGKB)
TEZACAFTOR AND IVACAFTOR: CFTR (TTD)
Lumacaftor + ivacaftor: CFTR (TTD)
ABBV-2451: CFTR (TTD)
ABBV-2737: CFTR (TTD)
GLPG-1837: CFTR (TTD)
ICENTICAFTOR: CFTR (activator; ChEMBL, GuideToPharmacology)
GLPG1837: CFTR (activator; GuideToPharmacology)
ABBV-3221: CFTR (activator; GuideToPharmacology)
UCCF-853: CFTR (activator; GuideToPharmacology)
UCCF-339: CFTR (activator; GuideToPharmacology)
COMPOUND 16D [PMID: 36573286]: CFTR (activator; GuideToPharmacology)
SULFONAMIDE-01: CFTR (activator; GuideToPharmacology)
PHENYLGLYCINE-01: CFTR (activator; GuideToPharmacology)
CBIQ: CFTR (activator; GuideToPharmacology)
NS004: CFTR (activator; GuideToPharmacology); KCNMA1 (activator; GuideToPharmacology); KCNU1 (activator; GuideToPharmacology)
CFTRINH-172: CFTR (blocker; GuideToPharmacology)
GATX1: CFTR (blocker; GuideToPharmacology)
GLYH-101: CFTR (blocker; GuideToPharmacology)
CROFELEMER: CFTR (inhibitor; ChEMBL, GuideToPharmacology, TTD, TdgClinicalTrial); ANO1 (blocker, inhibitor; ChEMBL, GuideToPharmacology)
IOWH-032: CFTR (inhibitor; ChEMBL, TTD)
LUMACAFTOR: CFTR (modulator; ChEMBL, DTC, FDA, GuideToPharmacology, TTD, TdgClinicalTrial)
OLACAFTOR: CFTR (positive modulator; ChEMBL)
ELEXACAFTOR: CFTR (positive modulator; ChEMBL, FDA, GuideToPharmacology, PharmGKB)
TEZACAFTOR: CFTR (positive modulator; ChEMBL, FDA, GuideToPharmacology, PharmGKB, TTD)
BAMOCAFTOR: CFTR (positive modulator; ChEMBL, GuideToPharmacology)
NAVOCAFTOR: CFTR (positive modulator; ChEMBL, TTD)
GALICAFTOR: CFTR (positive modulator; ChEMBL, TTD)
